KRR1 (Homo sapiens): relations recorded in curated interaction databases

KRR1 interacts with AATF (BioGRID) [PMID 26344197, 33961781]; ABT1 (BioGRID) [PMID 26344197, 33961781]; ADSL (BioGRID) [PMID 33961781]; AGO1 (IntAct) [PMID 17932509]; ANLN (BioGRID) [PMID 31586073]; AP2M1 (HPRD) [PMID 12421765]; APOBEC3D (BioGRID) [PMID 33961781]; AURKAIP1 (IntAct/BioGRID) [PMID 29568061]; BAZ1B (BioGRID) [PMID 33961781]; BET1 (IntAct/BioGRID) [PMID 29568061]; BIRC3 (BioGRID) [PMID 30948266]; BLM (BioGRID) [PMID 33961781]; BMI1 (BioGRID) [PMID 24457600]; BMS1 (BioGRID) [PMID 33961781]; BOP1 (BioGRID) [PMID 33961781]; BRIX1 (BioGRID) [PMID 33961781]; BYSL (BioGRID) [PMID 26186194]; CAND1 (IntAct/BioGRID) [PMID 21145461]; CBX6 (BioGRID) [PMID 33961781]; CBX8 (IntAct/BioGRID) [PMID 21282530]; CCDC137 (BioGRID) [PMID 33961781]; CCDC59 (BioGRID) [PMID 33961781]; CCDC86 (BioGRID) [PMID 33961781]; CDC5L (BioGRID) [PMID 33961781]; CDK13 (BioGRID) [PMID 33961781].
KRR1 interacts with CGAS (BioGRID) [PMID 30471916]; CHD3 (BioGRID) [PMID 28977666]; CHD4 (BioGRID) [PMID 28977666]; CHERP (BioGRID) [PMID 33961781]; CMSS1 (BioGRID) [PMID 33961781]; CTCF (BioGRID) [PMID 33961781]; CUL3 (IntAct/BioGRID) [PMID 21145461]; CUL4B (BioGRID) [PMID 30945288]; DAXX (BioGRID) [PMID 33961781]; DCAF13 (BioGRID) [PMID 29499938]; DCPS (BioGRID) [PMID 29478914]; DDRGK1 (BioGRID) [PMID 32807901]; DDX10 (BioGRID) [PMID 33961781]; DDX18 (BioGRID) [PMID 24981860, 26344197, 33961781]; DDX21 (BioGRID) [PMID 33961781]; DDX24 (BioGRID) [PMID 24981860, 26344197, 33961781]; DDX27 (BioGRID) [PMID 26344197, 33961781]; DDX31 (BioGRID) [PMID 33961781]; DDX50 (BioGRID) [PMID 33961781]; DDX52 (BioGRID) [PMID 26344197]; DDX54 (BioGRID) [PMID 33961781]; DDX55 (BioGRID) [PMID 33961781]; DDX56 (BioGRID) [PMID 26344197]; DHX30 (BioGRID) [PMID 33961781]; DHX36 (BioGRID) [PMID 33961781].
KRR1 interacts with DHX57 (BioGRID) [PMID 33961781]; DKC1 (BioGRID) [PMID 26344197, 33961781]; DOT1L (BioGRID) [PMID 35850772]; EBNA1BP2 (BioGRID) [PMID 26344197]; EFTUD2 (BioGRID) [PMID 28515276]; ELAVL2 (BioGRID) [PMID 33961781]; EP300 (BioGRID) [PMID 33742100]; EPB41L5 (BioGRID) [PMID 33961781]; ESR1 (IntAct/BioGRID) [PMID 31527615]; ESR2 (BioGRID) [PMID 29509190]; ETV3 (IntAct/BioGRID) [PMID 35140242]; EWSR1 (IntAct/BioGRID) [PMID 16189514]; EZH2 (BioGRID) [PMID 27634302]; FABP5 (IntAct/BioGRID) [PMID 24981860]; FANCD2 (BioGRID) [PMID 31180492]; FBL (IntAct/BioGRID) [PMID 29568061, 34079125]; FBXO32 (BioGRID) [PMID 33462405]; FGF8 (IntAct/BioGRID) [PMID 28514442]; FGFBP1 (BioGRID) [PMID 33961781]; FLT1 (IntAct/BioGRID) [PMID 35384245]; FLT3 (IntAct/BioGRID) [PMID 35384245]; FTSJ3 (BioGRID) [PMID 33961781]; FYTTD1 (BioGRID) [PMID 33961781]; FZR1 (BioGRID) [PMID 33306668]; GAR1 (BioGRID) [PMID 33961781].
KRR1 interacts with GLI4 (BioGRID) [PMID 33961781]; GLYR1 (BioGRID) [PMID 33961781]; GNL1 (BioGRID) [PMID 26344197]; GNL2 (BioGRID) [PMID 24981860, 33961781]; GNL3 (BioGRID) [PMID 26344197]; GTPBP4 (BioGRID) [PMID 33961781]; GZF1 (BioGRID) [PMID 33961781]; H1-1 (BioGRID) [PMID 26186194, 33961781]; H1-10 (BioGRID) [PMID 33961781]; H1-2 (BioGRID) [PMID 33961781]; H1-3 (BioGRID) [PMID 33961781]; H1-4 (IntAct/BioGRID) [PMID 28514442, 33961781]; H1-5 (BioGRID) [PMID 33961781]; H1-6 (IntAct/BioGRID) [PMID 28514442, 33961781]; H1-7 (BioGRID) [PMID 33961781]; H2AB2 (BioGRID) [PMID 33961781]; H2AB3 (BioGRID) [PMID 33961781]; H2AC11 (BioGRID) [PMID 33961781]; H2AC13 (BioGRID) [PMID 33961781]; H2AC15 (BioGRID) [PMID 33961781]; H2AC16 (BioGRID) [PMID 33961781]; H2AC17 (BioGRID) [PMID 33961781]; H2AC20 (BioGRID) [PMID 33961781]; H2AC21 (BioGRID) [PMID 33961781]; H2AC4 (BioGRID) [PMID 27248496, 33961781].
KRR1 interacts with H2AC8 (BioGRID) [PMID 27248496, 33961781]; H2AX (IntAct/BioGRID) [PMID 28514442, 33961781]; H2BC11 (BioGRID) [PMID 33961781]; H2BC5 (BioGRID) [PMID 24981860]; H3C1 (IntAct/BioGRID) [PMID 29568061]; H3C10 (IntAct/BioGRID) [PMID 29568061]; H3C11 (IntAct/BioGRID) [PMID 29568061]; H3C12 (IntAct/BioGRID) [PMID 29568061]; H3C2 (IntAct/BioGRID) [PMID 29568061]; H3C3 (IntAct/BioGRID) [PMID 29568061]; H3C4 (IntAct/BioGRID) [PMID 29568061]; H3C6 (IntAct/BioGRID) [PMID 29568061]; H3C7 (IntAct/BioGRID) [PMID 29568061]; H3C8 (IntAct/BioGRID) [PMID 29568061]; H4C1 (BioGRID) [PMID 33961781]; H4C11 (BioGRID) [PMID 33961781]; H4C12 (BioGRID) [PMID 33961781]; H4C13 (BioGRID) [PMID 33961781]; H4C14 (BioGRID) [PMID 33961781]; H4C15 (BioGRID) [PMID 33961781]; H4C16 (BioGRID) [PMID 33961781]; H4C2 (BioGRID) [PMID 33961781]; H4C3 (BioGRID) [PMID 33961781]; H4C4 (BioGRID) [PMID 33961781]; H4C5 (BioGRID) [PMID 33961781].
KRR1 interacts with H4C6 (BioGRID) [PMID 33961781]; H4C8 (BioGRID) [PMID 33961781]; H4C9 (BioGRID) [PMID 33961781]; HARS2 (BioGRID) [PMID 33961781]; HDLBP (BioGRID) [PMID 36244648]; HEXIM1 (BioGRID) [PMID 29845934]; HNF4A (BIND) [PMID 14988562]; HNRNPU (IntAct/BioGRID) [PMID 26496610]; HP1BP3 (BioGRID) [PMID 33961781]; HSPBAP1 (IntAct/BioGRID) [PMID 24981860]; IFI16 (IntAct/BioGRID) [PMID 25665578, 25693804]; ILF3 (BioGRID) [PMID 29395067]; IMP3 (BioGRID) [PMID 33961781]; IMP4 (BioGRID) [PMID 33961781]; JUN (IntAct) [PMID 25609649]; KIF20A (BioGRID) [PMID 31586073]; KIF23 (BioGRID) [PMID 31586073]; KIFC1 (BioGRID) [PMID 24981860]; KLF12 (IntAct/BioGRID) [PMID 35140242]; KMT2A (BioGRID) [PMID 33961781]; KNOP1 (BioGRID) [PMID 33961781]; KRI1 (IntAct/BioGRID) [PMID 24981860, 33961781]; LARP1 (BioGRID) [PMID 33961781]; LARP7 (BioGRID) [PMID 26725010, 29845934, 33961781]; LGALS7 (IntAct/BioGRID) [PMID 24981860].
KRR1 interacts with LGALS7B (IntAct/BioGRID) [PMID 24981860]; LIN28A (IntAct/BioGRID) [PMID 24778252, 33961781, 34816099]; LIN28B (BioGRID) [PMID 24778252, 33961781]; LLPH (BioGRID) [PMID 33961781]; LTV1 (BioGRID) [PMID 33961781]; MACROH2A1 (BioGRID) [PMID 33961781]; MAFB (BioGRID) [PMID 31822558]; MAGEB2 (BioGRID) [PMID 33961781]; MAK16 (IntAct/BioGRID) [PMID 28514442, 33961781]; MAP2K1 (IntAct/BioGRID) [PMID 31980649]; MAP3K13 (IntAct/BioGRID) [PMID 32707033]; MAST1 (IntAct/BioGRID) [PMID 32707033]; MAVS (BioGRID) [PMID 16127453]; MEN1 (BioGRID) [PMID 35850772]; MEPCE (BioGRID) [PMID 29845934]; METTL17 (BioGRID) [PMID 33961781]; MNDA (IntAct/BioGRID) [PMID 25665578]; MOV10 (BioGRID) [PMID 33961781]; MPHOSPH10 (BioGRID) [PMID 33961781]; MRPL2 (BioGRID) [PMID 33961781]; MRPL9 (BioGRID) [PMID 33961781]; MRPS10 (BioGRID) [PMID 24981860]; MRPS26 (BioGRID) [PMID 33961781]; MRPS7 (BioGRID) [PMID 24981860]; MRTO4 (BioGRID) [PMID 26344197].
KRR1 interacts with MYBBP1A (BioGRID) [PMID 33961781]; MYC (BioGRID) [PMID 29467282, 35013218, 36424410]; MYCN (BioGRID) [PMID 35013218]; NAT10 (BioGRID) [PMID 33961781]; NEIL1 (BioGRID) [PMID 33961781]; NGDN (BioGRID) [PMID 33961781]; NIFK (BioGRID) [PMID 26186194, 26344197, 33961781]; NIP7 (BioGRID) [PMID 33961781]; NKRF (BioGRID) [PMID 33961781]; NOC3L (BioGRID) [PMID 33961781]; NOC4L (BioGRID) [PMID 26344197, 33961781]; NOL10 (BioGRID) [PMID 33961781]; NOL12 (BioGRID) [PMID 26186194, 33961781]; NOM1 (BioGRID) [PMID 33961781]; NOP10 (BioGRID) [PMID 33961781]; NOP14 (BioGRID) [PMID 33961781]; NOP16 (BioGRID) [PMID 33961781]; NOP2 (BioGRID) [PMID 26344197]; NOP53 (BioGRID) [PMID 33961781]; NOP56 (BioGRID) [PMID 26344197, 34079125]; NOP58 (BioGRID) [PMID 26344197]; NPM1 (BioGRID) [PMID 35271311]; NR2C2 (BioGRID) [PMID 30463901]; NSA2 (BioGRID) [PMID 33961781]; NSD2 (BioGRID) [PMID 33961781].
KRR1 interacts with NXF1 (BioGRID) [PMID 22658674]; OASL (IntAct/BioGRID) [PMID 30833792, 33961781]; OBSL1 (BioGRID) [PMID 31343991]; OGT (BioGRID) [PMID 32994395]; PABPC4L (BioGRID) [PMID 33961781]; PAK1IP1 (BioGRID) [PMID 33961781]; PARN (BioGRID) [PMID 33961781]; PAXIP1 (BioGRID) [PMID 22990118]; PES1 (BioGRID) [PMID 26344197, 33961781]; PHAX (BioGRID) [PMID 33961781]; PLEKHA4 (BioGRID) [PMID 31091453]; POLR1E (BioGRID) [PMID 33961781]; POP1 (BioGRID) [PMID 33961781]; PPAN (IntAct/BioGRID) [PMID 28514442, 33961781]; PRC1 (BioGRID) [PMID 31586073]; PRDM10 (BioGRID) [PMID 33961781]; PRKN (BioGRID) [PMID 35509820]; PRKRA (BioGRID) [PMID 33961781]; PRMT1 (BioGRID) [PMID 34728620]; PRNP (BioGRID) [PMID 36543142]; PRR11 (BioGRID) [PMID 26186194]; PRR3 (BioGRID) [PMID 33961781]; PUM3 (BioGRID) [PMID 26344197, 33961781]; PURA (BioGRID) [PMID 33961781]; PURB (BioGRID) [PMID 33961781].
KRR1 interacts with PURG (BioGRID) [PMID 33961781]; RAB11A (IntAct/BioGRID) [PMID 29568061]; RAF1 (BioGRID) [PMID 36244648]; RANBP9 (BioGRID) [PMID 35833506]; RARA (BioGRID) [PMID 35271311]; RBM19 (BioGRID) [PMID 33961781]; RBM28 (BioGRID) [PMID 33961781]; RBM34 (BioGRID) [PMID 26344197]; RBM39 (BioGRID) [PMID 28302793]; RBM42 (BioGRID) [PMID 33961781]; RBMS2 (BioGRID) [PMID 33961781]; RC3H1 (BioGRID) [PMID 30209976]; RECQL4 (BioGRID) [PMID 29229926]; REPIN1 (BioGRID) [PMID 24981860]; REXO4 (BioGRID) [PMID 24981860, 33961781]; RIOK1 (BioGRID) [PMID 21081503]; RIOK3 (BioGRID) [PMID 33961781]; RNF2 (BioGRID) [PMID 24457600]; RPF1 (BioGRID) [PMID 33961781]; RPF2 (BioGRID) [PMID 26344197]; RPL10 (BioGRID) [PMID 33961781]; RPL11 (BioGRID) [PMID 26344197]; RPL13A (BioGRID) [PMID 33961781]; RPL15 (BioGRID) [PMID 33961781]; RPL17 (BioGRID) [PMID 33961781].
KRR1 interacts with RPL19 (BioGRID) [PMID 33961781]; RPL23A (BioGRID) [PMID 33961781]; RPL26 (BioGRID) [PMID 33961781]; RPL26L1 (BioGRID) [PMID 33961781]; RPL3 (BioGRID) [PMID 33961781]; RPL31 (BioGRID) [PMID 33961781, 34079125]; RPL35 (BioGRID) [PMID 24981860, 33961781]; RPL36AL (BioGRID) [PMID 33961781]; RPL4 (BioGRID) [PMID 33961781]; RPL6 (BioGRID) [PMID 26186194, 33961781]; RPL7 (IntAct/BioGRID) [PMID 28514442, 33961781]; RPL7A (BioGRID) [PMID 33961781]; RPL7L1 (BioGRID) [PMID 24981860, 33961781]; RPLP0 (BioGRID) [PMID 33961781]; RPS10 (BioGRID) [PMID 33961781]; RPS11 (BioGRID) [PMID 26344197]; RPS13 (IntAct/BioGRID) [PMID 24981860, 33961781]; RPS14 (IntAct/BioGRID) [PMID 28514442, 32296183, 33961781]; RPS15 (BioGRID) [PMID 33961781]; RPS16 (BioGRID) [PMID 33961781]; RPS17 (BioGRID) [PMID 33961781]; RPS18 (BioGRID) [PMID 26344197]; RPS19 (BioGRID) [PMID 33961781]; RPS2 (IntAct/BioGRID) [PMID 26186194, 28514442, 33961781]; RPS24 (BioGRID) [PMID 33961781, 34079125].
KRR1 interacts with RPS27A (BioGRID) [PMID 33961781]; RPS3 (BioGRID) [PMID 26344197, 33961781]; RPS3A (BioGRID) [PMID 26344197, 33961781]; RPS4X (BioGRID) [PMID 26344197]; RPS4Y2 (BioGRID) [PMID 33961781]; RPS5 (BioGRID) [PMID 26344197, 33961781]; RPS6 (IntAct/BioGRID) [PMID 29568061, 33961781, 34079125]; RPS7 (BioGRID) [PMID 26344197]; RPS8 (BioGRID) [PMID 26186194, 33961781]; RPS9 (BioGRID) [PMID 33961781]; RPSA (IntAct/BioGRID) [PMID 26186194, 28514442, 33961781]; RPSA2 (BioGRID) [PMID 33961781]; RRP12 (BioGRID) [PMID 24981860, 33961781]; RRP15 (BioGRID) [PMID 33961781]; RRP1B (IntAct/BioGRID) [PMID 20926688, 24981860]; RRP9 (BioGRID) [PMID 33961781]; RRS1 (IntAct/BioGRID) [PMID 28514442, 33961781]; RSBN1 (BioGRID) [PMID 33961781]; RSL1D1 (BioGRID) [PMID 33961781]; RSL24D1 (BioGRID) [PMID 33961781]; SERBP1 (BioGRID) [PMID 28695742]; SET (IntAct/BioGRID) [PMID 24981860]; SF3B1 (BioGRID) [PMID 33961781]; SF3B2 (BioGRID) [PMID 33961781]; SIRT7 (BioGRID) [PMID 22586326].
KRR1 interacts with SLC4A1AP (BioGRID) [PMID 33961781]; SLX9 (BioGRID) [PMID 33961781]; SMARCA5 (BioGRID) [PMID 33961781]; SMURF1 (BioGRID) [PMID 34662580]; SNIP1 (BioGRID) [PMID 30404004]; SNRNP70 (BioGRID) [PMID 29802200]; SNRPA1 (BioGRID) [PMID 33961781]; SOX15 (IntAct/BioGRID) [PMID 35140242]; SOX2 (IntAct/BioGRID) [PMID 34732716, 35140242]; SPATS2 (BioGRID) [PMID 33961781]; SPATS2L (BioGRID) [PMID 33961781]; SRPK1 (IntAct/BioGRID) [PMID 23602568, 32707033]; SRPK2 (IntAct/BioGRID) [PMID 32707033]; SRPK3 (IntAct/BioGRID) [PMID 23602568, 32707033]; SRSF1 (BioGRID) [PMID 33961781]; SRSF12 (BioGRID) [PMID 33961781]; SRSF3 (BioGRID) [PMID 33961781]; SRSF4 (BioGRID) [PMID 33961781]; SRSF5 (BioGRID) [PMID 33961781]; SRSF6 (BioGRID) [PMID 33961781]; SSB (BioGRID) [PMID 33961781]; STAU1 (BioGRID) [PMID 23125841, 29395067, 33961781]; STAU2 (BioGRID) [PMID 33961781]; SURF6 (BioGRID) [PMID 33961781]; SUZ12 (BioGRID) [PMID 24457600].
KRR1 interacts with TAF9 (BioGRID) [PMID 33961781]; TAGLN (IntAct) [PMID 32774160]; TBL3 (BioGRID) [PMID 26344197]; TENT4B (BioGRID) [PMID 33961781]; TFAM (BioGRID) [PMID 24981860]; TGFBR2 (BioGRID) [PMID 28443643]; THAP12 (BioGRID) [PMID 33961781]; THAP3 (BioGRID) [PMID 33961781]; TLX2 (IntAct/BioGRID) [PMID 35140242]; TNFAIP3 (IntAct) [PMID 19131965]; TOE1 (BioGRID) [PMID 33961781]; TRIM67 (BioGRID) [PMID 36215168]; TRIM71 (BioGRID) [PMID 33961781]; TRIP12 (BioGRID) [PMID 33961781]; TTF1 (BioGRID) [PMID 33961781]; U2SURP (BioGRID) [PMID 33961781]; UBE2O (BioGRID) [PMID 36273042]; UFL1 (BioGRID) [PMID 32807901]; USP33 (IntAct/BioGRID) [PMID 19615732]; USP44 (IntAct/BioGRID) [PMID 19615732]; USP49 (IntAct/BioGRID) [PMID 19615732]; UTP15 (BioGRID) [PMID 26344197]; UTP23 (BioGRID) [PMID 33961781]; UTP3 (BioGRID) [PMID 33961781]; WDR12 (BioGRID) [PMID 33961781].
KRR1 interacts with WDR36 (BioGRID) [PMID 26344197]; WDR46 (BioGRID) [PMID 24981860]; YBX1 (IntAct/BioGRID) [PMID 25497084, 33961781]; YBX2 (BioGRID) [PMID 33961781]; YBX3 (BioGRID) [PMID 33961781]; ZBP1 (IntAct) [PMID 19590578]; ZBTB11 (BioGRID) [PMID 33961781]; ZBTB2 (BioGRID) [PMID 33301849]; ZBTB24 (BioGRID) [PMID 33961781]; ZC3H18 (BioGRID) [PMID 29298432]; ZC3H3 (BioGRID) [PMID 33961781]; ZC3H8 (BioGRID) [PMID 33961781]; ZC3HAV1 (IntAct/BioGRID) [PMID 28514442, 33961781]; ZCCHC3 (BioGRID) [PMID 33961781]; ZCCHC9 (BioGRID) [PMID 33961781]; ZCRB1 (IntAct/BioGRID) [PMID 28514442, 33961781]; ZFP62 (BioGRID) [PMID 33961781]; ZFX (BioGRID) [PMID 33961781]; ZNF184 (BioGRID) [PMID 33961781]; ZNF189 (BioGRID) [PMID 33961781]; ZNF22 (BioGRID) [PMID 33961781]; ZNF236 (BioGRID) [PMID 33961781]; ZNF335 (BioGRID) [PMID 33961781]; ZNF346 (BioGRID) [PMID 24778252, 33961781]; ZNF512 (BioGRID) [PMID 33961781].
KRR1 interacts with ZNF574 (BioGRID) [PMID 33961781]; ZNF579 (BioGRID) [PMID 33961781]; ZNF616 (BioGRID) [PMID 33961781]; ZNF622 (BioGRID) [PMID 24778252]; ZNF646 (BioGRID) [PMID 33961781]; ZNF668 (BioGRID) [PMID 33961781]; ZNF689 (BioGRID) [PMID 33961781]; ZNF71 (BioGRID) [PMID 33961781]; ZNF711 (BioGRID) [PMID 33961781]; ZNF770 (BioGRID) [PMID 33961781]; ZNF771 (BioGRID) [PMID 33961781]; ZNF800 (BioGRID) [PMID 33961781]; ZRANB1 (BioGRID) [PMID 35944360]; ZSCAN25 (BioGRID) [PMID 33961781].